Set: GOBP_SPHINGOMYELIN_BIOSYNTHETIC_PROCESS
Species: Homo sapiens
Database: MSigDB 2026.2.Hs, GO biological process
Description: sphingomyelin biosynthetic process
Exact source: GO:0006686

Members (15):
DEGS1, CERS1, SPTSSA, SAMD8, CERS5, SPTLC2, VAPA, SGMS1, OSBP, SGMS2, KDSR, SPTLC1, ABCA8, CERT1, CERS4
